# L-alanine:2-oxoglutarate transaminase activity

Organism: Sus scrofa
Source: Gene Ontology annotations
Aspect: molecular function
Evidence codes: IDA direct assay; IEA electronic annotation

Catalysis of the reaction: L-alanine + 2-oxoglutarate = pyruvate + L-glutamate.

Genes annotated directly (3):
- GPT2 (glutamic--pyruvic transaminase 2): enables, IEA
- PPP1R16A: enables, IEA
- GPT (glutamic--pyruvic transaminase): enables, IDA PMID:11330835; IEA

Identifier: GO:0004021
Synonyms: L-alanine:2-oxoglutarate aminotransferase activity
Parent terms: is a L-alanine:oxo-acid transaminase activity
